Organism: Homo sapiens
Source: HumanCyc, ConsensusPathDB

Genes (6):
- ACSS1 (acyl-CoA synthetase short chain family member 1)
- ACSS2 (acyl-CoA synthetase short chain family member 2)
- ACSS3 (acyl-CoA synthetase short chain family member 3)
- ALDH2 (aldehyde dehydrogenase 2 family member)
- ALDH3A2 (aldehyde dehydrogenase 3 family member A2)
- CAT (catalase)

Pathway: ethanol degradation IV
